L-amino-acid oxidase activity
Rattus norvegicus, Gene Ontology annotations

Catalysis of the reaction: an L-alpha-amino acid + H2O + O2 = a 2-oxocarboxylate + H2O2 + NH4+.

Identifier: GO:0001716
Parent terms: is a primary methylamine oxidase activity
Child terms with annotated genes: L-phenylalaine oxidase activity (1)
Aspect: molecular function
Evidence codes: IBA biological aspect of ancestor; IEA electronic annotation; ISO sequence orthology

Genes annotated directly (3):
- 4930438A08Rikl (RIKEN cDNA 4930438A08 gene like): enables, IBA
- Il4i1 (interleukin 4 induced 1): enables, IBA; ISO
- Lao1 (L-amino acid oxidase 1): enables, IEA
